Organism: Escherichia coli K-12
Source: Gene Ontology annotations
Aspect: molecular function
Evidence codes: EXP inferred from experiment; IEA electronic annotation

Genes annotated directly (1):
- lpxL: enables, EXP PMID:18656959; IEA

GO term: Kdo2-lipid IVA acyltransferase activity
Catalysis of the reaction: a fatty acyl-[ACP] + an alpha-Kdo-(2->4)-alpha-Kdo-(2->6)-lipid IVA = an alpha-Kdo-(2->4)-alpha-Kdo-(2->6)-(acyl)-lipid IVA + holo-[ACP].
Identifier: GO:0008913
Parent terms: is a acyltransferase activity, transferring groups other than amino-acyl groups
